combined oxidative phosphorylation deficiency 37
Xenopus tropicalis, Alliance of Genome Resources disease annotations

A combined oxidative phosphorylation deficiency characterized by hypotonia, failure to thrive, liver disfunction, and neurodegeneration that has material basis in homozygous or compound heterozygous mutation in MICOS13 on chromosome 19p13.3.

Identifier: DOID:0111499
Synonyms: COXPD37; MICOS13-RELATED CONDITION; MITOCHONDRIAL HEPATO-ENCEPHALOPATHY
Parent terms: is a autosomal recessive disease; is a combined oxidative phosphorylation deficiency
Evidence codes: IEA electronic annotation

Associated genes (1):
- micos13 (mitochondrial contact site and cristae organizing system subunit 13): implicated via orthology, IEA based on MICOS13 (Hsa)
